RNA polymerase II regulatory region DNA binding
Homo sapiens, miEAA, miRPathDB GO Molecular function mature

microRNAs (130):
hsa-let-7c-5p hsa-let-7f-2-3p hsa-miR-101-3p hsa-miR-103a-3p hsa-miR-106a-5p hsa-miR-10a-3p hsa-miR-10b-5p hsa-miR-1179 hsa-miR-1185-1-3p hsa-miR-1185-2-3p hsa-miR-1207-5p hsa-miR-1252-5p hsa-miR-125a-5p hsa-miR-125b-5p hsa-miR-126-3p hsa-miR-1277-5p hsa-miR-128-3p hsa-miR-130a-3p hsa-miR-130b-3p hsa-miR-133b hsa-miR-135a-5p hsa-miR-138-5p hsa-miR-139-5p hsa-miR-140-5p hsa-miR-142-5p
hsa-miR-144-3p hsa-miR-145-5p hsa-miR-149-5p hsa-miR-155-3p hsa-miR-155-5p hsa-miR-15a-5p hsa-miR-17-5p hsa-miR-181a-5p hsa-miR-182-5p hsa-miR-185-5p hsa-miR-18a-5p hsa-miR-190a-3p hsa-miR-191-5p hsa-miR-196b-5p hsa-miR-198 hsa-miR-199a-5p hsa-miR-19a-3p hsa-miR-19b-3p hsa-miR-200a-3p hsa-miR-200a-5p hsa-miR-200b-3p hsa-miR-200b-5p hsa-miR-200c-3p hsa-miR-203a-3p hsa-miR-204-5p
hsa-miR-205-5p hsa-miR-206 hsa-miR-210-3p hsa-miR-211-5p hsa-miR-2115-3p hsa-miR-214-3p hsa-miR-218-5p hsa-miR-22-3p hsa-miR-223-3p hsa-miR-2277-5p hsa-miR-23a-3p hsa-miR-27a-3p hsa-miR-28-5p hsa-miR-29a-3p hsa-miR-29b-3p hsa-miR-29c-3p hsa-miR-300 hsa-miR-30b-5p hsa-miR-30c-5p hsa-miR-30d-5p hsa-miR-31-5p hsa-miR-3117-3p hsa-miR-3177-3p hsa-miR-3184-5p hsa-miR-320c
hsa-miR-323a-3p hsa-miR-324-5p hsa-miR-326 hsa-miR-33a-5p hsa-miR-33b-5p hsa-miR-346 hsa-miR-34a-5p hsa-miR-34c-5p hsa-miR-3680-3p hsa-miR-3683 hsa-miR-3692-3p hsa-miR-374a-5p hsa-miR-378a-3p hsa-miR-381-3p hsa-miR-410-3p hsa-miR-423-5p hsa-miR-424-5p hsa-miR-429 hsa-miR-4447 hsa-miR-4467 hsa-miR-4472 hsa-miR-449a hsa-miR-4536-3p hsa-miR-4708-3p hsa-miR-4749-3p
hsa-miR-4755-5p hsa-miR-4763-3p hsa-miR-4799-5p hsa-miR-485-3p hsa-miR-488-5p hsa-miR-5011-5p hsa-miR-517b-3p hsa-miR-519a-3p hsa-miR-519b-3p hsa-miR-519c-3p hsa-miR-539-3p hsa-miR-539-5p hsa-miR-543 hsa-miR-548av-3p hsa-miR-574-3p hsa-miR-582-5p hsa-miR-605-5p hsa-miR-6512-5p hsa-miR-652-3p hsa-miR-655-3p hsa-miR-671-5p hsa-miR-6832-3p hsa-miR-6835-3p hsa-miR-6885-5p hsa-miR-708-5p
hsa-miR-9-3p hsa-miR-9-5p hsa-miR-92a-1-5p hsa-miR-92a-2-5p hsa-miR-98-3p
